Adar
Mus musculus, miEAA, miRTarBase mature

microRNAs (6):
mmu-miR-34b-5p, mmu-miR-206-3p, mmu-miR-30e-5p, mmu-miR-1a-3p, mmu-miR-149-5p, mmu-miR-362-5p
